microRNA set: Transport of Ribonucleoproteins into the Host Nucleus
Species: Homo sapiens
Database: miEAA, miRPathDB Reactome mature

microRNAs (16):
- hsa-miR-125b-5p
- hsa-miR-15b-5p
- hsa-miR-186-5p
- hsa-miR-30a-3p
- hsa-miR-3161
- hsa-miR-34a-3p
- hsa-miR-376a-2-5p
- hsa-miR-3935
- hsa-miR-423-3p
- hsa-miR-4312
- hsa-miR-4475
- hsa-miR-5007-5p
- hsa-miR-635
- hsa-miR-6508-5p
- hsa-miR-652-3p
- hsa-miR-8067
